# short-rib thoracic dysplasia 18 with polydactyly

Organism: Homo sapiens
Source: GenCC gene-disease validity submissions

Genes (1):
- IFT43 (intraflagellar transport 43): strong (autosomal recessive, Labcorp Genetics (formerly Invitae)) PMID:21378380 PMID:28400947; strong (autosomal recessive, PanelApp Australia) PMID:21378380 PMID:28400947

Identifier: MONDO:0036483
